Set: interleukin-6
Species: Homo sapiens
Database: Harmonizome dataset GAD Gene-Disease Associations
Set type: disease
Association: gene-disease associations curated from genetic association studies
Measurement: genetic association by data aggregation from genome-wide association and other genetic association studies

Genes (12):
CHRM3, GABRG3, KLHL29, RFC1, MIR99AHG, NOC3L, CAMTA1, EGFLAM, WDPCP, ABO, BBS9, PPP1R9A
